Organism: Homo sapiens
Source: Harmonizome dataset GO Biological Process Annotations 2025
Set type: biological process
Association: gene-biological process associations from curated gene annotations
Measurement: association by literature curation

Genes (15):
- AK3 (adenylate kinase 3)
- AK4 (adenylate kinase 4)
- EFL1 (elongation factor like GTPase 1)
- ENTPD7 (ectonucleoside triphosphate diphosphohydrolase 7)
- GIMAP7 (GTPase, IMAP family member 7)
- GNAI3 (G protein subunit alpha i3)
- GTPBP1 (GTP binding protein 1)
- IMPDH1 (inosine monophosphate dehydrogenase 1)
- IMPDH2 (inosine monophosphate dehydrogenase 2)
- LRRK2 (leucine rich repeat kinase 2)
- MED12 (mediator complex subunit 12)
- MFN1 (mitofusin 1)
- RAB23 (RAB23, member RAS oncogene family)
- RAN (RAN, member RAS oncogene family)
- RHOQ (ras homolog family member Q)

Set: GTP metabolic process
The chemical reactions and pathways involving GTP, guanosine triphosphate. (Gene Ontology, GO_0046039)
Link: http://amigo.geneontology.org/amigo/term/GO:0046039
